Organism: Sus scrofa
Source: singleCellBase
Tissue: Skeletal muscle

Markers, PMID 32331484 (2):
PTPRC MRC

Cell type: Hematopoietic cells, Skeletal muscle
Papers: Association Analysis of Single-Cell RNA Sequencing and Proteomics Reveals a Vital Role of Ca 2+ Signaling in the Determination of Skeletal Muscle Development Potential
